# PMC4355251 F2

Organism: Homo sapiens
Source: Enrichr library PFOCR Pathways 2023
Set type: genes read from a pathway figure of a published paper
Resource: https://pfocr.wikipathways.org/

Genes (15):
BCL10, IRF1, MAL, MYD88, NLRP3, REL, SYK, TH, TLR1, TLR2, TLR3, TLR4, TLR7, TLR9, TNF

Study: PMC4355251
